Organism: Sus scrofa
Source: Gene Ontology annotations
Aspect: biological process
Evidence codes: IBA biological aspect of ancestor; IEA electronic annotation

Genes annotated directly (3):
- SLC7A8 (solute carrier family 7 member 8): involved in, IBA; IEA
- SLC38A2 (solute carrier family 38 member 2): involved in, IBA; IEA
- SLC38A9 (solute carrier family 38 member 9): involved in, IBA; IEA

Genes annotated directly: involved in, IBA (14):
A0A8W4FIG0, LOC100156775, LOC100522735, LOC100523732, SLC36A4, SLC38A1, SLC38A10, SLC38A11, SLC38A3, SLC38A4, SLC38A6, SLC38A7, SLC38A8, SLC7A13

Genes annotated directly: involved in, IEA (18):
SLC7A5, SLC7A14, LOC100524147, LOC100628233, LOC100626318, LOC110255287, LOC100523792, LOC100524318, LOC100523609, LOC100523969, LOC100626407, SLC25A45, SLC6A9, LOC100523440, SLC7A3, SLC6A11, LOC100626505, LOC100524499

Further genes annotated to more specific terms (56):
ACE2, ARL6IP5, CLN3, CLTRN, LRRC8A, LRRC8B, LRRC8D, LRRC8E, MFSD12, SFXN1, SFXN2, SFXN3, SLC15A4, SLC16A2, SLC17A6, SLC17A7, SLC17A8, SLC1A1, SLC1A2, SLC1A3, SLC1A4, SLC1A5, SLC1A6, SLC1A7, SLC22A2,
SLC22A4, SLC25A12, SLC25A13, SLC25A15, SLC25A22, SLC25A26, SLC25A38, SLC36A1, SLC36A2, SLC36A3, SLC38A5, SLC3A1, SLC43A1, SLC43A2, SLC66A1, SLC6A14, SLC6A19, SLC6A20, SLC6A5, SLC6A6, SLC6A7, SLC7A1, SLC7A10, SLC7A11, SLC7A2,
SLC7A4, TMEM44, TSPO2, TTYH2, TTYH3, UCP2

GO term: amino acid transmembrane transport
The process in which an amino acid is transported across a membrane.
Identifier: GO:0003333
Synonyms: amino acid membrane transport
Parent terms: is a amino acid transport; is a transmembrane transport
Child terms with annotated genes: aspartate transmembrane transport (17); amino acid transmembrane export from vacuole (3); vacuolar amino acid transmembrane transport (2); proline transmembrane transport (8); D-alanine transmembrane transport (1); D-serine transmembrane transport (1); amino acid import across plasma membrane (24); serine import into mitochondrion (3); L-alpha-amino acid transmembrane transport (53); asparagine transmembrane transport (1); glycine import into mitochondrion (1); basic amino acid transmembrane transport (12)
